GO term: cell leading edge
Species: Rattus norvegicus
Database: Gene Ontology annotations
Description: The area of a motile cell closest to the direction of movement.
Identifier: GO:0031252
Synonyms: front of cell; leading edge of cell
Parent terms: is a cellular anatomical structure
Child terms with annotated genes: ruffle (184); lamellipodium (221); leading edge membrane (197); growth cone leading edge (1); leading edge of lamellipodium (4)
Aspect: cellular component
Further genes annotated only to more specific terms: 399
Evidence codes: IBA biological aspect of ancestor; IDA direct assay; IEA electronic annotation; ISO sequence orthology; ISS sequence or structural similarity

Genes annotated directly (28):
- Aak1 (AP2 associated kinase 1): located in, IDA PMID:11877461
- Abl2 (ABL proto-oncogene 2, non-receptor tyrosine kinase): located in, IEA
- Actr3 (actin related protein 3): located in, IDA PMID:17855387
- Arpc2 (actin related protein 2/3 complex, subunit 2): located in, IDA PMID:16027158; IEA; ISO
- Arpc3 (actin related protein 2/3 complex, subunit 3): located in, IDA PMID:10209028
- Atn1 (atrophin 1): located in, IDA PMID:19131340
- Atp7a (ATPase copper transporting alpha): located in, IDA PMID:23349186
- Bspry (B-box and SPRY domain containing): located in, IDA PMID:12615066
- Cd2ap (CD2-associated protein): is active in, IBA | located in, IDA PMID:15910750
- Cdc42 (cell division cycle 42): is active in, ISO
- Cdc42bpa (CDC42 binding protein kinase alpha): located in, IDA PMID:9418861; IEA
- Cdc42bpb (CDC42 binding protein kinase beta): located in, ISS
- Cfl1 (cofilin 1): located in, IDA PMID:15252126
- Coro1b (coronin 1B): located in, IDA PMID:16027158; ISO
- Dock8 (dedicator of cytokinesis 8): is active in, IBA | located in, IEA; ISO
- Dpp9 (dipeptidyl peptidase 9): located in, ISO | part of, IEA
- Exoc4 (exocyst complex component 4): located in, IDA PMID:21658605
- Exoc8 (exocyst complex component 8): located in, IDA PMID:21658605
- Iqgap2 (IQ motif containing GTPase activating protein 2): located in, IEA
- Myo1a (myosin IA): located in, IDA PMID:8635202
- Nradd (neurotrophin receptor associated death domain): located in, IEA
- Prkci (protein kinase C, iota): located in, IDA PMID:19885391
- Prkcz (protein kinase C, zeta): located in, IDA PMID:19885391
- Sh3bp1 (SH3-domain binding protein 1): located in, IDA PMID:21658605; ISO
- Shtn1 (shootin 1): is active in, IBA | located in, ISS; ISO
- Ssh1 (slingshot protein phosphatase 1): located in, IDA PMID:22496574
- Wasl (WASP like actin nucleation promoting factor): located in, IDA PMID:20566646
- Ywhaz (tyrosine 3-monooxygenase/tryptophan 5-monooxygenase activation protein, zeta): located in, IDA PMID:12615066

Genes annotated directly: located in, IEA; ISO (16):
Iqgap1 Epb41l5 Kdf1 Cdc42bpg Ldb1 Fignl2 Pafah1b1 Gbf1 Carmil1 Tubg1 Duoxa2 Coro1a Abl1 Phldb2 Raph1 Jmy

Genes annotated directly: located in, ISS; ISO (7):
- Clasp2 (cytoplasmic linker associated protein 2)
- Slk (STE20-like kinase)
- Myh9 (myosin, heavy chain 9)
- Cadm4 (cell adhesion molecule 4)
- Caprin1 (cell cycle associated protein 1)
- Itgb4 (integrin subunit beta 4)
- Pabpc1 (poly(A) binding protein, cytoplasmic 1)

Genes annotated directly: located in, ISO (29):
Ston1, Arhgap1, Cyfip1, Cxcr4, Patj, Scrib, Pard3, Ldb2, Duoxa1, Pxn, Carmil2, Lmo4, Ssx2ip, Abi1, Fat1, Dctn1, Bcas3, Ripor1, Ndel1, Itgb5, Ocln, Vim, Ccdc88a, Arf1, Ddx3x,
Dst, Hdac6, Duox1, Duox2
